# CV-3988

Organism: Homo sapiens
Source: Probes & Drugs

Targets (7):
- MTOR (mechanistic target of rapamycin kinase): cellular pActivity 4.61
- USP2 (ubiquitin specific peptidase 2): biochemical pActivity 4.83
- LMNA (lamin A/C): biochemical pActivity 4.65
- GMNN (geminin DNA replication inhibitor): biochemical pActivity 4.65
- FTL (ferritin light chain): biochemical pActivity 4.4
- BLM (BLM RecQ like helicase): biochemical pActivity 4.45
- PTAFR (platelet activating factor receptor): antagonist; biochemical pActivity 6.8
